complement component 4A deficiency
Homo sapiens, Alliance of Genome Resources disease annotations

A complement deficiency that is characterized by recurrent bacterial infections, caused by C4A deficiency.

Identifier: DOID:0060297
Synonyms: C4AD; C4A Deficiency
Parent terms: is a complement deficiency
Evidence codes: IAGP association of genotype and phenotype

Associated genes (1):
- C4A (complement C4A (Chido/Rodgers blood group)): implicated, IAGP
